receptor ligand activity (GO:0048018)
Mus musculus, miEAA, GO Annotations indirect mature

microRNAs (131):
mmu-miR-106a-5p mmu-miR-1187 mmu-miR-1195 mmu-miR-1198-5p mmu-miR-1199-5p mmu-miR-122-5p mmu-miR-124-3p mmu-miR-124-5p mmu-miR-125b-5p mmu-miR-126a-3p mmu-miR-126a-5p mmu-miR-129-5p mmu-miR-133a-3p mmu-miR-134-5p mmu-miR-135a-5p mmu-miR-139-5p mmu-miR-141-3p mmu-miR-142a-3p mmu-miR-146a-5p mmu-miR-148a-3p mmu-miR-150-5p mmu-miR-15a-5p mmu-miR-16-5p mmu-miR-17-3p mmu-miR-17-5p
mmu-miR-181a-5p mmu-miR-186-5p mmu-miR-1897-5p mmu-miR-18a-5p mmu-miR-1903 mmu-miR-1929-5p mmu-miR-1941-3p mmu-miR-1958 mmu-miR-199b-3p mmu-miR-19b-3p mmu-miR-1a-3p mmu-miR-200a-3p mmu-miR-200b-3p mmu-miR-20a-5p mmu-miR-20b-5p mmu-miR-212-3p mmu-miR-216a-5p mmu-miR-216b-5p mmu-miR-24-3p mmu-miR-26a-5p mmu-miR-27a-3p mmu-miR-290a-5p mmu-miR-292a-5p mmu-miR-297a-5p mmu-miR-29a-3p
mmu-miR-29b-3p mmu-miR-301b-3p mmu-miR-3065-5p mmu-miR-3082-5p mmu-miR-3087-3p mmu-miR-3089-5p mmu-miR-3090-5p mmu-miR-3100-5p mmu-miR-3104-3p mmu-miR-3110-5p mmu-miR-324-3p mmu-miR-329-3p mmu-miR-338-5p mmu-miR-339-5p mmu-miR-340-5p mmu-miR-343 mmu-miR-344d-3p mmu-miR-344e-3p mmu-miR-346-3p mmu-miR-3470b mmu-miR-3473c mmu-miR-3474 mmu-miR-34a-3p mmu-miR-34a-5p mmu-miR-34b-5p
mmu-miR-34c-5p mmu-miR-362-3p mmu-miR-362-5p mmu-miR-369-3p mmu-miR-374b-5p mmu-miR-378b mmu-miR-381-3p mmu-miR-410-3p mmu-miR-425-5p mmu-miR-448-3p mmu-miR-450b-3p mmu-miR-466a-5p mmu-miR-466d-5p mmu-miR-466e-5p mmu-miR-466f-3p mmu-miR-466h-5p mmu-miR-466i-3p mmu-miR-466i-5p mmu-miR-466j mmu-miR-466k mmu-miR-466l-5p mmu-miR-466m-5p mmu-miR-466n-3p mmu-miR-466n-5p mmu-miR-466p-5p
mmu-miR-466q mmu-miR-467f mmu-miR-494-3p mmu-miR-499-5p mmu-miR-501-5p mmu-miR-511-3p mmu-miR-5125 mmu-miR-5127 mmu-miR-5135 mmu-miR-539-3p mmu-miR-541-5p mmu-miR-615-5p mmu-miR-665-3p mmu-miR-669h-3p mmu-miR-669i mmu-miR-669j mmu-miR-669k-3p mmu-miR-669m-3p mmu-miR-669m-5p mmu-miR-675-3p mmu-miR-677-5p mmu-miR-687 mmu-miR-692 mmu-miR-758-3p mmu-miR-759
mmu-miR-764-5p mmu-miR-7b-5p mmu-miR-9-5p mmu-miR-93-5p mmu-miR-96-3p mmu-miR-98-5p
